# uridylyltransferase activity (GO:0070569)

Organism: Homo sapiens
Source: miEAA, GO Annotations indirect mature

microRNAs (2):
- hsa-miR-335-5p
- hsa-miR-629-5p
